Organism: Caenorhabditis elegans
Source: Gene Ontology annotations
Aspect: molecular function
Evidence codes: IBA biological aspect of ancestor

Genes annotated directly (2):
- nstp-9 (Sugar phosphate transporter domain-containing protein): enables, IBA
- nstp-10: enables, IBA

GO term: GDP-fucose transmembrane transporter activity
Enables the transfer of a GDP-fucose from one side of a membrane to the other. GDP-fucose is a substance composed of fucose in glycosidic linkage with guanosine diphosphate.
Identifier: GO:0005457
Parent terms: is a purine nucleotide-sugar transmembrane transporter activity
